# HIC2 (HIC ZBTB transcriptional repressor 2)

Organism: Homo sapiens
Source: ChEA3 tissue library, lung
Content: genes co-expressed with the factor in samples of this tissue

Co-expressed genes (300):
ZBED4 ZBTB39 PLAGL2 RABL6 ZCCHC3 CDHR5 ADNP2 KHSRP TCF3 SMARCD1 TET3 HIRA HNRNPA0 RBM15B HNRNPL CDX2 HCFC1 IGF2BP1 MTA1 EFNA2 MACROH2A2 SPINDOC PRDM10 MTA2 MEX3A
REXO1 CAMSAP1 PCNX3 ILF3 BCL9 KDM1A FBRSL1 HDAC2 CHGA MEP1A CARM1 ISX CTB-50L17.10 MAML1 ERF FOXP4 STK35 CCDC85C CDC25A SBF1 ATXN7L3 FAM168B MARK2 CCNJ MEX3C
CYP2W1 FOXK2 ZNF598 TMEM201 WIZ RCC2 TAF4 ADGRL1 PTBP1 PHGR1 KLHL15 MYO1A GMEB2 ANP32A ZNF703 LARP1 ZC3H18 PATL1 CAPN15 POM121 RFX7 DOT1L USP7 BEND3 APOB
TAF5L MIDN SMARCC1 ROBO1 ZNF48 SCRIB CTDP1 SMARCB1 CDK8 GPRIN1 UBE2O HNRNPUL1 RBM10 FOXK1 IL22RA1 CBX1 DNMT3B TRAF4 CDH17 KPNB1 LMNB2 CS CDH24 ZMYM3 BRPF1
KLF16 ZNF592 TUBB PHRF1 CHD4 ZMYND19 ARID1A CDC34 FBXL19 HNRNPA1 SAMD1 TCF20 IPO5 FGFRL1 SCAF1 SETD1B SLC25A3 ZFTA CHAF1A CBX2 KHDRBS1 AGO2 BRPF3 MARCKSL1 POM121C
OTUD3 STK11 DHX9 YY1 ZNRF3 SMPD4 RNF44 GXYLT1 PTOV1 ZBTB5 ANAPC2 FBXO10 MEX3D RHBDL1 POLRMT PRR12 BCORL1 SOWAHA IHH PHC1P1 LMNB1 CCNYL1 TRIM71 ZKSCAN2 SAMD4B
CDK16 KIF1B AP3D1 NUP153 SOX9 CCAR2 LLGL1 GCN1 KLHL23 RP11-656G20.1 TRIM28 RCN2 BCL7A DHX30 ALYREF PATZ1 FOXO3B AGAP1 TENT4A INTS1 ZNF609 TLNRD1 ASXL1 TTYH3 LETM1
NCOA6 EIF4G1 CNOT3 YBX1 EIF3A FAM53C NIPSNAP1 PARP1 ESPL1 TYMS LRFN4 NT5DC2 YWHAG DVL3 BCL9L CSNK1G2 MED25 CBX8 RPRD2 EXTL3 TFDP1 DUSP9 RBM12 LYPD6 NACC1
ZNF618 URB2 CREB3L3 ATAD3A SNRNP200 RAC3 FEN1 SYNCRIP TRAF3 RPL6 INPP5E BRSK1 FBXO41 TLE3 MTOR ARL5B RTL6 MEGF8 IGF2 MEN1 YTHDF1 TGFBRAP1 ELAVL1 SAPCD2 SERBP1
DDX54 UBA1 NONO CHERP GATAD2A KLHL17 PRDM4 NUP50 NUCLEOLIN SOX12 TMEM81 GTSE1 SLC2A4RG FUBP1 PRRC2B MAPK6 PRRC2A ICE1 RP11-274B21.4 KMT2B PROSER1 XXYLT1 EEF1A1 DLG5 JADE3
ATXN2L QRICH1 EEF2 TATDN2 SLC7A1 CIC ZBTB12 TMEFF1 GLDC ARHGAP35 GSK3A ZNF711 TDG PHLPP1 ADGRA3 FIGN RUMY4 RAVER1 SETD1A NUP188 ZNF768 ZNF865 CEP170B APOA1 ZNF512B
DHX38 TOPBP1 AKT1 GPT2 RAI1 B4GALNT4 PLEKHH1 FBXO45 CHD7 SEC16A TRIM24 BUB1B SF1 C15orf62 TRAF7 CSNK2A2 NCOR2 NSD2 TATDN2P2 EDC3 SSRP1 SF3A1 PLCB3 C2orf72 SIM2
